# digestion

Organism: Danio rerio
Source: ZFIN single-gene phenotypes, by affected structure or process
Aspect: biological process

The whole of the physical, chemical, and biochemical processes carried out by multicellular organisms to break down ingested nutrients into components that may be easily absorbed and directed into metabolism.

Genes whose perturbation gives this phenotype (2):
- pik3c3 (phosphatidylinositol 3-kinase, catalytic subunit type 3): (decreased efficacy) pik3c3<zf2160/zf2160> ZDB-PUB-180708-1; (decreased efficacy) pik3c3<zf2161/zf2161> ZDB-PUB-180708-1
- nr5a2 (nuclear receptor subfamily 5, group A, member 2): (decreased rate) nr5a2<ihb195/ihb195> ZDB-PUB-170624-12; (decreased rate) nr5a2<ihb193/ihb193> ZDB-PUB-170624-12

Further genes annotated to more specific terms (12):
chd7, dot1l, lmod1a, mllt10, pax3b, ptbp1a, ret, sox10, tcf7l2, tert, unc45a, vps51

Identifier: GO:0007586
Parent terms: is a multicellular organismal process
Child terms with annotated genes: digestive system process (12); lipid digestion (1)
